GO term: aminocarboxymuconate-semialdehyde decarboxylase activity
Species: Xenopus laevis
Database: Gene Ontology annotations
Description: Catalysis of the reaction: 2-amino-3-carboxymuconate 6-semialdehyde + H+ = 2-aminomuconate 6-semialdehyde + CO2.
Identifier: GO:0001760
Synonyms: ACMSD activity
Parent terms: is a carboxy-lyase activity
Aspect: molecular function
Evidence codes: IEA electronic annotation

Genes annotated directly (1):
- acmsd.L (aminocarboxymuconate semialdehyde decarboxylase L homeolog): enables, IEA
